# saccharopine dehydrogenase (NADP+, L-lysine-forming) activity (GO:0047130)

Organism: Mus musculus
Source: miEAA, GO Annotations indirect mature

microRNAs (2):
mmu-miR-1953 mmu-miR-382-5p
